Organism: Rattus norvegicus
Source: Alliance of Genome Resources disease annotations
Evidence codes: IEA electronic annotation

Associated genes (1):
- Cog4 (component of oligomeric golgi complex 4): implicated via orthology, IEA based on COG4 (Hsa), cog4 (Dre), cogc-4 (Cel)

Disease: Saul-Wilson syndrome
A bone development disease characterized by early developmental delay primarily involving speech, distinct facial features, short stature, brachydactyly, clubfoot deformities, cataracts, and microcephaly that has material basis in heterozygous mutation in the COG4 gene on chromosome 16q22.1.
Identifier: DOID:0111673
Synonyms: MICROCEPHALIC OSTEODYSPLASTIC DYSPLASIA; microcephalic osteodysplastic dysplasia, Saul-Wilson type; SWILS
Parent terms: is a autosomal dominant disease; is a osteochondrodysplasia
